Transcription factor: MAF (MAF bZIP transcription factor)
Species: Homo sapiens
Database: ChEA3 tissue library, lymphatic
Content: genes co-expressed with the factor in samples of this tissue

Co-expressed genes (300):
TBC1D4, CACNA1I, CALY, HNRNPLL, RP11-693N9.2, HECA, PIK3IP1, ITK, WWP1, SCGB3A1, PBX4, TRAV3, LDLRAP1, TERF2IP, ZFP36L2, PNMA3, CMTM3, DENND11, NSMCE3, WNT10B, CHRNE, EIF4E3, SIGLEC18P, TSPYL2, ZDHHC20P1,
SPCS3, C17orf107, SGK3, HCG4, TNFSF8, RNF19A, SARAF, PTGER4, ZNF831, RTP5, GZMM, VPS26B, CASP1P2, ANKRD55, RP11-475C16.1, CNOT6L, STT3B, TRBV10-1, STAT5B, RFPL2, PDCD1, NAP1L3, RGCC, GPRIN3, CDRT4,
TECPR1, RP13-93L13.1, SIGIRR, TRAV35, CD6, TRBV2, SNTB2, NLRP6, GIMAP1, GPR155, CROCCP1, TRAV8-4, HPCAL4, MCL1, CD28, IL2, DBX1, CLIP4, NAP1L2, TRAV4, TIGIT, KLHL3, ARL4C, PBXIP1, NUDT18,
U82671.8, LTB4R2, RP11-779O18.2, CD4, RPS2P5, FBXW4P1, FYN, DGKH, CDKN1B, CREBL2, FXYD7, GML, PARP8, CMTM8, CERK, STX2, ABHD17A, GIMAP5, TULP2, GIMAP4, DNAJB6, SEC22C, TPT1P7, ZCCHC12, TSC22D3,
IFFO2, SEMA4D, LRIG1, TPRX2, FHIP2A, CT476828.21, CT476828.5, PIM3, OR1F2P, MBOAT4, IQGAP2, CTLA4, BBC3, RP11-798K23.3, SLC4A7, CCNH, RASA3, TRAV20, RP1-281H8.3, RGPD2, ASTL, ACSL6, KHNYN, LPAR2, ARRB2,
JMJD7-PLA2G4B, POM121L12, AREG, CHMP4BP1, ADAM23, PIGA, IL6R, FYB1, USP17L9P, LIME1, BICD1P1, ZFYVE28, RNF166, HCG4P5, DUSP2, PPP2R5A, CCNHP1, CRYBG1, MYO16, RPL31P47, RP11-603B24.1, NLRP3, STX5, TEKTL1, TBX21,
SLC22A23, CAPN7, KAT2B, NR1D2, TNK1, TBC1D15, DUSP1, TRAV14DV4, KCNJ5-AS1, TRBV5-1, CT476828.20, BEX5, PROP1, DEDD2, LGR6, TRBV6-3, ANKK1, NOP53, RP5-965K10.3, TRAV13-1, HBP1, HTR7P1, ZDHHC17, PIP4P1, PPM1M,
PIK3R1, NLRP1, TRAV2, APBA2, FBXO33, TRAV18, VPS54, RYK, CTC-224D3.1, GIMAP1-GIMAP5, GOLGA6L2, TMEM181, SC5D, LPAR6, HSPA1L, MAGEA7P, RPS15P9, PPBP, CPT1A, PPP1R2C, PPP1CB, ZNF862, CTD-2073O6.1, FBXL16, WBP1LP6,
TRAV21, PCNX1, RP11-686D22.10, DUSP16, RP11-989E6.11, SESN1, INTS15, SRP68, CD5, TRBV23-1, GALNT12, RPL4P1, RP11-762B21.5, DUX4L33, WNT1, CLK1, RP11-715L17.1, CDC27P1, FBXO3, RP11-432M8.5, SYTL3, LPIN2, PER1, GPD1L, CD163L1,
RP5-994D16.12, DCBLD1, RPL39, OR6U2P, LIPA, AKIRIN1, AC233755.1, PITPNC1, TRAV27, DDX3X, MAF1, TXNIP, RPL32, PRDM1, ATXN1, PDZD4, DMRTC1, SYNGAP1, IFNL4P1, PPP1R26P5, TRAV6, NACC2, TAFA2, KLHDC2, RADX,
WDR26, FAM47DP, HSFX1, IGHV4-28, ARID5A, PDE8A, UBASH3A, NEK7, PPP4R3A, ZAP70, RP11-6B19.3, ZNF331, TMEM204, LL0XNC01-16G2.1, JOSD1, ABCD1P3, EML3, GIMAP8, KLK12, TOB1, CDR2, DPEP2, KRTCAP3, RP11-196G11.1, PLA2G4B,
LTB4R, BICDL1, CEP120, TRADD, TSEN54, TBKBP1, JUNB, ATP11C, CDNF, EFCAB10, DUSP5, EPGN, EOLA1, TADA2B, USF2, FFAR3, CLXN, FTH1P22, RP11-146D12.6, RP11-327I22.3, SPRY3, JMJD7, NAAA, ARSG, JPH4
